GrB+ Regulatory B cell, Ovary, Ovarian Cancer
Homo sapiens, CellMarker 2.0

Papers: Phenotypes, Functions, and Clinical Relevance of Regulatory B Cells in Cancer. Frontiers in immunology 2020 (PMID 33193391)
Tissue: Ovary
Condition: Ovarian Cancer

Marker genes (5):
- CD40LG (CD40 ligand): review (PMID 33193391)
- CD19 (CD19 molecule): review (PMID 33193391)
- CD1D (CD1d molecule): review (PMID 33193391)
- CD38 (CD38 molecule): review (PMID 33193391)
- BSG (basigin (Ok blood group)): reported as CD147; review (PMID 33193391)
